Organism: Homo sapiens
Source: DisGeNET, all sources
Class: Disease or Syndrome

Score 0.1 to 0.3 (6):
- F5 (coagulation factor V)
- IFNG (interferon gamma)
- LIPC (lipase C, hepatic type)
- NOS2 (nitric oxide synthase 2)
- OGG1 (8-oxoguanine DNA glycosylase)
- TF (transferrin)

Disease: Acute and subacute liver necrosis (disorder)
UMLS: C0001308
